Organism: Candida albicans SC5314
Source: Gene Ontology annotations
Aspect: molecular function
Evidence codes: IBA biological aspect of ancestor; IEA electronic annotation; IGI genetic interaction

Genes annotated directly (3):
- SNL1 (Snl1p): enables, IEA; IBA
- JEM1 (Jem1p): enables, IGI with SGD:S000003609, SGD:S000004827 PMID:18754794; IBA
- MGE1 (Mge1p): enables, IEA

Genes annotated directly: enables, IBA (11):
CAALFM_C114090WA CAALFM_C405250WA CAALFM_C601460CA CDC37 FMP28 HSP104 HSP60 SBA1 SIS1 TIM44 YKE2

Further genes annotated to more specific terms (6):
- CAALFM_C500350CA (uncharacterized protein)
- CAALFM_CR08420WA (uncharacterized protein)
- CNS1 (HSP70/90 family co-chaperone)
- HLJ1 (type I HSP40 co-chaperone)
- YDJ1 (type I HSP40 co-chaperone)
- ZUO1 (zuotin)

GO term: protein-folding chaperone binding
Binding to a chaperone protein, a class of proteins that bind to nascent or unfolded polypeptides and ensure correct folding or transport.
Identifier: GO:0051087
Synonyms: chaperone protein binding
Parent terms: is a protein binding
Child terms with annotated genes: Hsp70 protein binding (7)
